Organism: Homo sapiens
Source: DSigDB
Evidence: PubChem bioassay activity

Targets (4):
- TDP1 (tyrosyl-DNA phosphodiesterase 1): Potency 8.1995 uM
- DRD1 (dopamine receptor D1): Potency 0.0065 uM; Potency 0.0631 uM
- GLS (glutaminase): Potency 1.122 uM
- EHMT2 (euchromatic histone lysine methyltransferase 2): Potency 10.6213 uM

Compound: SKF 81297
